# maturation of 5.8S rRNA

Organism: Aspergillus nidulans FGSC A4
Source: Gene Ontology annotations
Aspect: biological process
Evidence codes: IBA biological aspect of ancestor; IEA electronic annotation

Any process involved in the maturation of a precursor 5.8S ribosomal RNA (rRNA) molecule into a mature 5.8S rRNA molecule.

Genes annotated directly (1):
- ANIA_02437 (Rpp14/Pop5 family protein): involved in, IEA

Genes annotated directly: involved in, IBA (7):
ANIA_10590, ANIA_04412, tif6, ANIA_02252, ANIA_04631, ANIA_06822, ANIA_06612

Further genes annotated to more specific terms (45):
ANIA_11250 ANIA_04456 ANIA_10348 ANIA_01474 rps21 ANIA_05875 ANIA_04617 nsa2 ANIA_08183 ANIA_06088 rpl37 ANIA_03652 esf2 nop7 ANIA_10055 ANIA_10865 ANIA_05789 ANIA_08247 ANIA_00133 ANIA_08834 ANIA_06111 ANIA_04065 ANIA_00305 nop58 dbp7
ANIA_07458 grc3 ytm1 ANIA_03812 spb1 ANIA_06244 ANIA_06265 mrd1 ANIA_00237 ANIA_03657 erb1 ANIA_10406 ANIA_06495 ANIA_02147 ANIA_02759 rai1 nop9 ANIA_05001 ANIA_09398 pno1

Identifier: GO:0000460
Parent terms: is a rRNA processing
Child terms with annotated genes: maturation of 5.8S rRNA from tricistronic rRNA transcript (SSU-rRNA, 5.8S rRNA, LSU-rRNA) (47)
